Organism: Canis lupus familiaris
Source: Gene Ontology annotations
Aspect: biological process
Evidence codes: IEA electronic annotation

Genes annotated directly: involved in, IEA (4):
- CDC7
- PTPRC (protein tyrosine phosphatase receptor type C)
- TIPIN (TIMELESS interacting protein)
- UPF1 (UPF1 RNA helicase and ATPase)

Further genes annotated to more specific terms (82):
ANAPC2, FBXL7, A0A8I3NZG6, AKAP8, CCND1, CCNO, PPP6C, CACUL1, CCND3, PLK2, FBXL15, CCNE1, ABCB1, GPR132, SPDYA, A0A8I3N1C2, CHMP2A, CHMP7, LOC487020, CCNB2, TPD52L1, MAP3K11, CDK3, CKS1B, SPAST,
A0A8I3PB01, LATS1, PLK1, CCNG2, CCNG1, CKS2, RPS6KB1, LOC119867150, ANAPC1, CDC25B, CDK1, BRSK1, MYC, HINFP, CCNE2, NES, CDK6, LATS2, CDK4, MASTL, CDC27, FBXO43, NEK2, A0A8I3PZN5, CHEK2,
CDC20, FOXM1, UBE2S, CCNY, CDK2, NPAT, USP26, CCNJ, A0A8I3NFQ4, CDC25C, A0A8I3NMS6, ACVR1B, PIM2, CCNF, KDM8, CDKN1B, CCNA1, A0A8I3MVX6, CCNA2, EIF4EBP1, BIRC5, USP37, NDC80, CCNB3, PLK3,
CDC25A, TRIM71, POLE, LOC102156800, CCNB1, CCNP, E2F3

GO term: cell cycle phase transition
The cell cycle process by which a cell commits to entering the next cell cycle phase.
Identifier: GO:0044770
Synonyms: cell cycle transition
Parent terms: is a cell cycle process
Child terms with annotated genes: meiotic cell cycle phase transition (2); mitotic cell cycle phase transition (77); metaphase/anaphase transition of cell cycle (5); cell cycle G2/M phase transition (27); cell cycle G1/S phase transition (52)
